histone H3 acetyltransferase activity (GO:0010484)
Homo sapiens, miEAA, GO Annotations indirect mature

microRNAs (85):
hsa-let-7a-5p, hsa-let-7b-5p, hsa-miR-1-3p, hsa-miR-106b-5p, hsa-miR-122-5p, hsa-miR-1238-5p, hsa-miR-124-3p, hsa-miR-1245a, hsa-miR-127-5p, hsa-miR-128-3p, hsa-miR-129-5p, hsa-miR-1296-3p, hsa-miR-1297, hsa-miR-1305, hsa-miR-130b-5p, hsa-miR-140-5p, hsa-miR-142-3p, hsa-miR-146a-5p, hsa-miR-149-5p, hsa-miR-150-5p, hsa-miR-17-5p, hsa-miR-181a-5p, hsa-miR-181b-5p, hsa-miR-181d-5p, hsa-miR-182-5p,
hsa-miR-183-5p, hsa-miR-192-5p, hsa-miR-193b-3p, hsa-miR-194-5p, hsa-miR-19a-3p, hsa-miR-19b-3p, hsa-miR-200b-3p, hsa-miR-200c-3p, hsa-miR-215-5p, hsa-miR-218-5p, hsa-miR-222-3p, hsa-miR-23b-3p, hsa-miR-25-3p, hsa-miR-26a-5p, hsa-miR-26b-5p, hsa-miR-30a-3p, hsa-miR-30c-5p, hsa-miR-3157-5p, hsa-miR-3173-3p, hsa-miR-32-5p, hsa-miR-3200-3p, hsa-miR-328-5p, hsa-miR-331-3p, hsa-miR-374a-5p, hsa-miR-429,
hsa-miR-4307, hsa-miR-4428, hsa-miR-4433b-3p, hsa-miR-4447, hsa-miR-4465, hsa-miR-4472, hsa-miR-4481, hsa-miR-4691-3p, hsa-miR-4745-5p, hsa-miR-4758-5p, hsa-miR-484, hsa-miR-498-5p, hsa-miR-526b-5p, hsa-miR-539-5p, hsa-miR-555, hsa-miR-574-3p, hsa-miR-574-5p, hsa-miR-578, hsa-miR-595, hsa-miR-615-3p, hsa-miR-6755-5p, hsa-miR-6795-5p, hsa-miR-6818-5p, hsa-miR-6835-5p, hsa-miR-6841-5p,
hsa-miR-6867-5p, hsa-miR-6885-3p, hsa-miR-6885-5p, hsa-miR-6887-5p, hsa-miR-6891-5p, hsa-miR-7109-5p, hsa-miR-9-5p, hsa-miR-92a-3p, hsa-miR-92b-3p, hsa-miR-93-5p
